GO term: glycine catabolic process
Species: Candida tropicalis MYA-3404
Database: Gene Ontology annotations
Description: The chemical reactions and pathways resulting in the breakdown of glycine.
Identifier: GO:0006546
Synonyms: glycine breakdown; glycine catabolism; glycine degradation
Parent terms: is a glycine metabolic process; is a amino acid catabolic process; is a proteinogenic amino acid catabolic process
Child terms with annotated genes: glycine decarboxylation via glycine cleavage system (1)
Aspect: biological process
Evidence codes: IEA electronic annotation

Genes annotated directly (3):
- GCV1 (glycine decarboxylase subunit T): acts upstream of or within, IEA
- GCV2 (glycine decarboxylase subunit P): acts upstream of or within, IEA
- GCV3 (glycine decarboxylase subunit H): acts upstream of or within, IEA
